Disease: 3MC syndrome 2
Species: Xenopus laevis
Database: Alliance of Genome Resources disease annotations
Description: A 3MC syndrome that has material basis in autosomal recessive inheritance of homozygous mutation in the collectin subfamily member 11 gene (COLEC11) on chromosome 2p25.
Identifier: DOID:0060576
Synonyms: 3MC2; Carnevale Krajewska Fischetto syndrome; Carnevale Syndrome; COLEC11-RELATED CONDITION; oculo-skeletal-abdominal syndrome; OSA Syndrome
Parent terms: is a 3MC syndrome; is a ptosis; is a cryptorchidism; is a strabismus; is a Congenital Hip Dislocation
Evidence codes: IEA electronic annotation

Associated genes (1):
- colec11.L (collectin subfamily member 11 L homeolog): implicated via orthology, IEA based on COLEC11 (Hsa)
